USF2 (upstream transcription factor 2, c-fos interacting)
Homo sapiens, ChEA3 tissue library, skin

Content: genes co-expressed with the factor in samples of this tissue

Co-expressed genes (300):
TSC22D4, TLE5, STARD3, FKBP8, TMEM259, REXO1, PLEKHM2, GNB2, MAP2K2, STK11, HSF1, FBXW5, RABL6, CSNK1G2, PPP1R12C, DPP7, CORO1B, WDTC1, CIC, ZNF205, ZNF865, RAB1B, BTBD2, ABHD17A, BAG6,
TOLLIP, NAPA, NUCB1, MGAT4B, MIB2, WIZ, TRAF7, ATP6V0C, EPN1, TBC1D9B, AKT2, ZNF358, PPP1R37, SNRNP70, PPP6R1, STRN4, ARHGDIA, PFKL, RNPEPL1, UBXN6, AKT1, NSMF, PIK3R2, MAF1, CENPB,
AGAP3, RAB11B, EML3, SLC66A2, FZR1, USP20, ERF, CTDNEP1, TRABD, ATG4D, GRINA, SBF1, ZNF316, RAB5C, PPP1R9B, ANAPC2, EVI5L, ZNF653, HGS, STUB1, TAF6L, CLASRP, RNF126, GRN, SORBS3,
ATXN7L3, DGKZ, FBRS, MBD3, GSK3A, ZNF787, NELFB, GIT1, UBALD1, AKT1S1, SCAF1, INO80E, PNPLA6, WBP2, AP2A1, ADAT3, SF3A2, TMUB1, CLPTM1, SCRIB, CTDSP1, DYRK1B, SZRD1, SLC4A2, MAN2B1,
ZBTB45, TMEM129, PPDPF, SEPTIN9, CCDC106, NADK, PWWP2B, TRIR, INF2, ZFTRAF1, RALY, GTPBP6, LEMD2, ABHD12, ZDHHC1, GIPC1, AGPAT2, FASTK, GRK2, WASH7P, OGFR, LZTS2, CDC34, TELO2, NPEPL1,
CLCN7, LDB1, PRKCSH, MED25, SGTA, TP53I13, TEPSIN, DCAF15, MXD4, PTPN23, DNM2, SCAMP4, MAP1LC3A, GNA11, SH3GLB2, CIZ1, IRF2BP1, FOXO4, KIAA0930, ZNF598, RNF187, SLC25A6, RBM42, XAB2, MAZ,
UBTD1, PPP2R5B, GUK1, ZNF777, FURIN, SGSM3, TNK2, TPRN, PPP6R2, RHOT2, DNAJB2, RFNG, SDF4, SIN3B, MARK4, MLLT1, NFKBIL1, APH1A, VEGFB, ZC3H3, RELA, GNL1, AP5Z1, MAP2K7, ATP6AP1,
TMEM94, CDC37, UBE2J2, CRTC2, BSG, TBC1D17, COPE, MAP3K11, NEURL4, UBE2M, RAB35, ARL8A, SBNO2, MTA1, NOP53, CRTAP, LRP3, TMEM250, PIGQ, ABTB1, CEP170B, CD81, CDIPT, MAP7D1, CCDC61,
GPAA1, SELENON, MADCAM1, CSK, MAPRE3, RPL28, RANBP3, ZNF219, SHKBP1, INTS1, SLC75A1, PNPLA2, SHARPIN, MBD6, NAGLU, MED16, OTUD5, CPTP, ITPK1, FLYWCH1, PLXNB2, LMF2, PCDHGC3, HDAC5, MAPKAPK2,
SLC25A39, DAPK3, FAM89B, FAAP100, KLF16, SYMPK, ENGASE, CHMP1A, WDR81, ATG4B, STAT6, PPP1R16A, SLC27A4, TOM1, VPS37C, ATF6B, SCAP, GPR137, ZNF524, PRKACA, PGAP6, ULK1, RNF167, PHETA1, PTPA,
ARAP1, RAB11FIP3, CHMP4B, HDAC10, KMT2B, VAT1, SLC6A8, ZNF837, UPF1, SART1, KIF1C, NCK2, SCYL1, RXRB, SENP3, MINK1, SREBF2, U2AF2, ABHD8, FBXL19, INTS15, HOMER3, SGSM2, DUS1L, SUPT5H,
PLXNB1, IL17RC, TAB1, B4GALT2, MED24, DVL1, SLC38A10, ZMIZ2, ABR, EPHX1, H1-10, PGLS, CTDP1, SLC25A23, USP19, PRXL2B, ACAP3, TMEM198, KCTD17, NR1H2, AMDHD2, MEPCE, PHRF1, CDK16, ZFPM1
